ZKSCAN2
Homo sapiens, miEAA, miRTarBase mature

microRNAs (25):
hsa-miR-1972, hsa-miR-210-5p, hsa-miR-26a-1-3p, hsa-miR-26a-2-3p, hsa-miR-3127-3p, hsa-miR-3128, hsa-miR-335-5p, hsa-miR-3667-3p, hsa-miR-382-3p, hsa-miR-4482-3p, hsa-miR-4645-5p, hsa-miR-4673, hsa-miR-4717-5p, hsa-miR-4720-5p, hsa-miR-4749-3p, hsa-miR-4778-5p, hsa-miR-4799-3p, hsa-miR-5588-5p, hsa-miR-593-5p, hsa-miR-6734-3p, hsa-miR-6756-3p, hsa-miR-6868-5p, hsa-miR-6872-3p, hsa-miR-7159-3p, hsa-miR-767-5p
